A disintegrin and metalloproteinase with thrombospondin motifs 13 (ADAMTS13)
Therapeutic Target Database, clinical trial target

Gene: ADAMTS13
Synonyms: ADAM-TS 13; ADAM-TS13; ADAMTS-13; von Willebrand factor-cleaving protease; vWF-CP; vWF-cleaving protease
EC number: EC 3.4.24.87
Function: Cleaves the vWF multimers in plasma into smaller forms thereby controlling vWF-mediated platelet thrombus formation. {ECO:0000269|PubMed:19880749}.

Drugs by highest clinical status
Phase 3: TAK-755
